BAGE2 (Homo sapiens): relations recorded in curated interaction databases

BAGE2 interacts with APP (BioGRID) [PMID 33961781]; ARSK (BioGRID) [PMID 33961781]; BACE2 (BioGRID) [PMID 33961781]; BLTP3B (BioGRID) [PMID 33961781]; CACNA2D1 (BioGRID) [PMID 33961781]; CACNA2D2 (BioGRID) [PMID 33961781]; CNTNAP3 (BioGRID) [PMID 33961781]; COCH (BioGRID) [PMID 33961781]; CPE (BioGRID) [PMID 33961781]; CTSF (BioGRID) [PMID 33961781]; ENPP1 (BioGRID) [PMID 33961781]; EOGT (BioGRID) [PMID 33961781]; EPHA6 (BioGRID) [PMID 33961781]; FREM2 (BioGRID) [PMID 33961781]; FUT11 (BioGRID) [PMID 33961781]; GALNS (BioGRID) [PMID 33961781]; GALNT18 (BioGRID) [PMID 33961781]; GALNT6 (BioGRID) [PMID 33961781]; GALNT7 (BioGRID) [PMID 33961781]; GAS6 (BioGRID) [PMID 33961781]; GCNT1 (BioGRID) [PMID 33961781]; GDF11 (BioGRID) [PMID 33961781]; HECTD3 (BioGRID) [PMID 33961781]; HSPA5 (BioGRID) [PMID 33961781]; ITGA2 (BioGRID) [PMID 33961781].
BAGE2 interacts with ITGA4 (BioGRID) [PMID 33961781]; LAMA3 (BioGRID) [PMID 33961781]; LARGE1 (BioGRID) [PMID 33961781]; LARGE2 (BioGRID) [PMID 33961781]; LMLN (BioGRID) [PMID 33961781]; LNPEP (BioGRID) [PMID 33961781]; LRP5 (BioGRID) [PMID 33961781]; LRP6 (BioGRID) [PMID 33961781]; MAN2A1 (BioGRID) [PMID 33961781]; MANBA (BioGRID) [PMID 33961781]; MIB2 (BioGRID) [PMID 33961781]; MOXD1 (BioGRID) [PMID 33961781]; NDST1 (BioGRID) [PMID 33961781]; OAF (BioGRID) [PMID 33961781]; PC (BioGRID) [PMID 33961781]; PTPRU (BioGRID) [PMID 33961781]; RAD51B (BioGRID) [PMID 33961781]; SEMA6A (BioGRID) [PMID 33961781]; SQSTM1 (BioGRID) [PMID 33961781]; ST3GAL6 (BioGRID) [PMID 33961781]; STK39 (BioGRID) [PMID 33961781]; SULF1 (BioGRID) [PMID 33961781]; SULF2 (BioGRID) [PMID 33961781]; SUSD1 (BioGRID) [PMID 33961781]; TCTN1 (BioGRID) [PMID 33961781].
BAGE2 interacts with TOR1A (BioGRID) [PMID 33961781]; TRMT44 (BioGRID) [PMID 33961781]; TTC17 (BioGRID) [PMID 33961781]; TUBA1A (BioGRID) [PMID 33961781]; TUBA1C (BioGRID) [PMID 33961781]; TUBA4A (BioGRID) [PMID 33961781]; TUBB (BioGRID) [PMID 33961781]; TUBB2A (BioGRID) [PMID 33961781]; TUBB3 (BioGRID) [PMID 33961781]; TUBB4A (BioGRID) [PMID 33961781]; TUBB4B (BioGRID) [PMID 33961781]; TUBB8 (BioGRID) [PMID 33961781]; TUFM (BioGRID) [PMID 33961781]; TXNDC16 (BioGRID) [PMID 33961781]; UBR1 (BioGRID) [PMID 33961781]; UST (BioGRID) [PMID 33961781]; VWDE (BioGRID) [PMID 33961781]; ZNG1A (BioGRID) [PMID 33961781]; ZZEF1 (BioGRID) [PMID 33961781].